phosphatidylcholine catabolic process
Homo sapiens, Gene Ontology annotations

The chemical reactions and pathways resulting in the breakdown of phosphatidylcholines, any of a class of glycerophospholipids in which the phosphatidyl group is esterified to the hydroxyl group of choline.

Identifier: GO:0034638
Synonyms: phosphatidylcholine breakdown; phosphatidylcholine catabolism; phosphatidylcholine degradation
Parent terms: is a phosphatidylcholine metabolic process; is a glycerophospholipid catabolic process
Aspect: biological process
Evidence codes: IBA biological aspect of ancestor; IDA direct assay; IEA electronic annotation; ISS sequence or structural similarity; TAS traceable author statement

Genes annotated directly (13):
- PLA2G10 (phospholipase A2 group X): involved in, IDA PMID:12021277
- ENPP2 (ectonucleotide pyrophosphatase/phosphodiesterase 2): involved in, IDA PMID:21240271; IBA; IEA
- PLA2G15 (phospholipase A2 group XV): involved in, ISS; IEA
- PLA2G7 (phospholipase A2 group VII): involved in, IDA PMID:2040620
- LIPC (lipase C, hepatic type): involved in, TAS PMID:2839510
- PNPLA8 (patatin like domain 8, phospholipase A2): involved in, IDA PMID:15695510
- PLB1 (phospholipase B1): involved in, IEA
- GDPD3 (glycerophosphodiester phosphodiesterase domain containing 3): involved in, IEA
- PNPLA7 (patatin like domain 7, lysophospholipase): involved in, IEA
- PLA2G4A (phospholipase A2 group IVA): involved in, IDA PMID:12672805; IDA PMID:14709560; IDA PMID:17472963; IDA PMID:7794891; 2 more
- PLA2G6 (phospholipase A2 group VI): involved in, IDA PMID:20886109
- PNLIPRP2 (pancreatic lipase related protein 2 (gene/pseudogene)): involved in, IDA PMID:17401110
- PLA2G5 (phospholipase A2 group V): involved in, IDA PMID:23533611
